Organism: Drosophila melanogaster
Source: FlyEnrichr library GO Biological Process GeneRIF
Set type: genes linked to the term through PubMed papers that mention both

Genes (9):
Arp1, asp, bcd, Cam, cup, osk, ssp2, Tl, wntD

Gene set: pole cell formation (GO:0007279)
